GO term: U2-type precatalytic spliceosome
Species: Mus musculus
Database: Gene Ontology annotations
Description: A spliceosomal complex that is formed by the recruitment of the preassembled U4/U6.U5 tri-snRNP to the prespliceosome. Although all 5 snRNPs are present, the precatalytic spliceosome is catalytically inactive. The precatalytic spliceosome includes many proteins in addition to those found in the U1, U2 and U4/U6.U5 snRNPs.
Identifier: GO:0071005
Synonyms: major precatalytic spliceosome
Parent terms: is a U2-type spliceosomal complex; is a precatalytic spliceosome
Aspect: cellular component
Evidence codes: IEA electronic annotation; ISO sequence orthology; ISS sequence or structural similarity

Genes annotated directly: part of, IEA; ISO (10):
Dhx16, Phf5a, Prpf3, Prpf4, Sart1, Sf3b2, Sf3b4, Snrpa1, Snrpb2, Txnl4a

Genes annotated directly: part of, ISS; ISO (14):
- Cwc22 (CWC22 spliceosome-associated protein)
- Eftud2 (elongation factor Tu GTP binding domain containing 2)
- Ik (IK cytokine)
- Lsm2 (LSM2 homolog, U6 small nuclear RNA and mRNA degradation associated)
- Lsm4 (LSM4 homolog, U6 small nuclear RNA and mRNA degradation associated)
- Lsm6 (LSM6 homolog, U6 small nuclear RNA and mRNA degradation associated)
- Magohb (mago homolog B, exon junction complex core component)
- Mfap1a (microfibrillar-associated protein 1A)
- Mfap1b (microfibrillar-associated protein 1B)
- Sf3a2 (splicing factor 3a, subunit 2)
- Snrpd1 (small nuclear ribonucleoprotein D1)
- Snrpe (small nuclear ribonucleoprotein E)
- Snrpf (small nuclear ribonucleoprotein polypeptide F)
- Snrpg (small nuclear ribonucleoprotein polypeptide G)

Genes annotated directly: part of, ISS; IEA; ISO (25):
Bud13, Cwc27, Lsm3, Lsm5, Lsm7, Lsm8, Prpf31, Prpf38a, Prpf6, Prpf8, Rbmx2, Sf3a1, Sf3a3, Sf3b3, Sf3b5, Smu1, Snip1, Snrnp200, Snrpb, Snrpd2, Snrpd3, Snu13, Srrm2, Wbp4, Zmat2

Genes annotated directly: part of, ISO (4):
- Rnf113a2 (ring finger protein 113A2)
- Rnf113a1 (ring finger protein 113A1)
- Sf3b1 (splicing factor 3b, subunit 1)
- Cwc22rt3 (CWC22 spliceosome-associated protein, retrotransposed 3)
